# GDC-0152

Organism: Homo sapiens
Source: Harmonizome dataset CTD Gene-Chemical Interactions
Set type: chemical
Association: gene-chemical associations by manual literature curation
Measurement: association by literature curation

Genes (12):
CCL22 IFNG CCL2 CXCL10 CCL11 KITLG IL7 CCL7 CD40LG CCL5 TNF CXCL6

Link: http://ctdbase.org/detail.go?type=chem&acc=C579046
